Organism: Homo sapiens
Source: Enrichr library DisGeNET
Set type: genes associated with a disease
Resource: https://www.disgenet.org

Genes (40):
PRSS57, OAS1, IFNA13, ROBO3, CD209, DSP, RSAD2, LAMP3, G3BP1, MIF, PIK3CB, OAS3, CD74, LSAMP, RIGI, IFNA1, ENOPH1, UBE2B, PTEN, OAS2, G3BP2, BST2, CCR2, SH2D3A, SPHK2,
PIK3CG, RTN2, POLA1, HLA-DQB1, IRF3, PIK3CA, PIK3CD, HLA-A, KIR2DL1, PLAAT4, EEF2, BCAR3, TLR3, TSPAN9, ERVW-1

Gene set: Chikungunya Fever
